# heterotrimeric G-protein complex assembly

Organism: Sus scrofa
Source: Gene Ontology annotations
Aspect: biological process
Evidence codes: IBA biological aspect of ancestor

The aggregation, arrangement and bonding together of a set of components to form a heterotrimeric G-protein complex.

Genes annotated directly (1):
- PDCL (phosducin like): involved in, IBA

Identifier: GO:1902605
Synonyms: heterotrimeric G-protein complex formation
Parent terms: is a protein-containing complex assembly
